GOBP_SYNAPTIC_VESICLE_EXOCYTOSIS
Homo sapiens, MSigDB 2026.2.Hs, GO biological process

synaptic vesicle exocytosis

Exact source: GO:0016079

Members (93):
RIMS4, NLGN1, STX1A, SYT9, VPS18, SYNJ1, RIMS1, STX2, SYT11, SNCA, EFR3A, OSBPL2, UNC13C, PREPL, RPH3AL, BRSK1, SNAP29, DVL1, PPP3CA, RAP1BL, NPY, FBXL20, CPLX2, PRKCG, STXBP2,
WNT7A, RIMS3, CASK, SV2C, RAB5A, PCLO, STXBP1, SV2A, CACNA1B, CPLX4, PRRT2, PRKCB, CDK5, CALM3, P2RY1, CSPG5, CADPS2, SYT5, LRRK2, DOC2B, RAB3GAP1, VAMP2, SYT13, SNAPIN, SYN1,
SNAP23, NAPA, RIMS2, SYT1, RAP1A, DOC2A, NAPB, SLC4A8, RAB3A, CPLX3, UNC13A, SNAP47, FMR1, STX19, DTNBP1, GPR151, SYP, PIP5K1C, UNC13B, OTOF, STXBP3, RIMBP2, SEPTIN5, SYT2, SNAP25,
RAP1B, PPFIA3, STX11, RPH3A, SV2B, SYT4, P2RX1, PPFIA2, CACNB4, SYNGR3, CPLX1, SYT12, CADPS, DNAJC5, SYT8, SYT7, FBXO45, STX1B
